Organism: Homo sapiens
Source: Human Phenotype Ontology gene annotations

Genes with this phenotype in their diseases (1):
- FGD1 (FYVE, RhoGEF and PH domain containing 1): Aarskog-Scott syndrome, X-linked (OMIM:305400, 3/5)

Phenotype: Lozenge-shaped umbilicus
Identifier: HP:0032277
Parent terms: is a Abnormal umbilicus morphology
